# GOBP_NEGATIVE_REGULATION_OF_PHOSPHOLIPID_BIOSYNTHETIC_PROCESS

Organism: Mus musculus
Source: MSigDB 2026.2.Mm, GO biological process

negative regulation of phospholipid biosynthetic process

Members (5):
Abca2, Lpcat1, Lpin1, Pdgfa, Pdgfb

Exact source: GO:0071072
